# maintenance of rDNA

Organism: Candida dubliniensis CD36
Source: Gene Ontology annotations
Aspect: biological process
Evidence codes: IEA electronic annotation

Any process involved in sustaining the fidelity and copy number of rDNA repeats.

Genes annotated directly (2):
- CD36_84700 (DNA topoisomerase 3): acts upstream of or within, IEA
- SGS1 (ATP-dependent DNA helicase): acts upstream of or within, IEA

Identifier: GO:0043007
Synonyms: rDNA maintenance; ribosomal DNA maintenance
Parent terms: is a maintenance of DNA repeat elements
